Organism: Homo sapiens
Source: TFLink, small-scale evidence

Targets (15):
- BHLHE40 (basic helix-loop-helix family member e40): chromatin immunoprecipitation assay, inferred by curator [FANTOM4_via_DoRothEA, GTRD, KEGG_via_DoRothEA, ReMap, TRRUST]; PMID 14672706, 29126285, 19032342, 27899662, 20211142, 27924024 and 1 more
- BHLHE41 (basic helix-loop-helix family member e41): chromatin immunoprecipitation assay, inferred by curator [GTRD, KEGG_via_DoRothEA, ReMap, TRRUST]; PMID 14672706, 29126285, 27899662, 27924024, 29087512
- CRY1 (cryptochrome circadian regulator 1): chromatin immunoprecipitation assay, inferred by curator [GTRD, KEGG_via_DoRothEA, ReMap, TFe_via_DoRothEA, TRRUST]; PMID 29126285, 22458515, 27899662, 17660446, 27924024, 22750052 and 1 more
- CRY2 (cryptochrome circadian regulator 2): chromatin immunoprecipitation assay, inferred by curator [GTRD, KEGG_via_DoRothEA, ReMap, TRRUST]; PMID 29126285, 27899662, 17660446, 27924024, 22750052, 29087512
- DELEC1 (deleted in esophageal cancer 1): chromatin immunoprecipitation assay, inferred by curator [GTRD, TRRUST]; PMID 14672706, 29087512, 27924024
- GUCY2C (guanylate cyclase 2C): inferred by curator [TRRUST]; PMID 17431006, 29087512
- KAT5 (lysine acetyltransferase 5): chromatin immunoprecipitation assay, inferred by curator [GTRD, ReMap, TRRUST]; PMID 29087512, 29126285, 27924024, 18458078
- NAMPT (nicotinamide phosphoribosyltransferase): chromatin immunoprecipitation assay, inferred by curator [GTRD, TRRUST]; PMID 27924024, 29087512, 19299583
- NR0B2 (nuclear receptor subfamily 0 group B member 2): chromatin immunoprecipitation assay, inferred by curator [GTRD, TRRUST]; PMID 29087512, 27924024, 20674862
- NR3C1 (nuclear receptor subfamily 3 group C member 1): chromatin immunoprecipitation assay, inferred by curator [GTRD, TRRUST]; PMID 21164265, 29087512, 27924024
- PER1 (period circadian regulator 1): chromatin immunoprecipitation assay, inferred by curator [GTRD, KEGG_via_DoRothEA, ReMap, TRRUST]; PMID 20551151, 21479263, 17994337, 29126285, 27899662, 17660446 and 3 more
- PER2 (period circadian regulator 2): chromatin immunoprecipitation assay, inferred by curator [GTRD, KEGG_via_DoRothEA, TRRUST]; PMID 27899662, 17660446, 27924024, 22750052, 29087512
- PER3 (period circadian regulator 3): chromatin immunoprecipitation assay, inferred by curator [GTRD, KEGG_via_DoRothEA, ReMap, TRRUST]; PMID 29126285, 27899662, 27924024, 22750052, 29087512
- STAR (steroidogenic acute regulatory protein): inferred by curator [TRRUST]; PMID 17431006, 29087512
- TPO (thyroid peroxidase): chromatin immunoprecipitation assay, inferred by curator [GTRD, TRRUST]; PMID 29087512, 27924024, 22284746

Transcription factor: CLOCK (clock circadian regulator)
